Set: placenta praevia
Species: Homo sapiens
Database: Harmonizome dataset DISEASES Text-mining Gene-Disease Association Evidence Scores
Description: A placenta disease that is characterized by placenta attachment to the uterine wall close to or covering the cervix. (Human Disease Ontology, DOID_11060)
Set type: disease
Association: gene-disease associations from automated text-mining of biomedical literature
Measurement: association by text-mining

Genes (30):
APEH SCARA5 NDUFA12 OR5K2 DACT3 SERPINH1 OR10T2 PEX10 HES2 SLC16A4 KLHL27 OR10R2 ARRB2 GLS2 SERPINB2 ARRB1 OR4F29 ALLC CSH1 CSH2 CDKN1C DBH CYGB PRRC2A PER1
KRT5 PPIG F7 PLAU CSN1S1
